# MAN2A1

Organism: Homo sapiens
Source: miEAA, miRTarBase mature

microRNAs (19):
hsa-miR-219b-5p hsa-miR-92a-3p hsa-miR-5697 hsa-miR-149-5p hsa-miR-188-3p hsa-miR-26a-5p hsa-miR-320a-3p hsa-miR-124-3p hsa-miR-26b-5p hsa-miR-4633-5p hsa-miR-92b-3p hsa-miR-4521 hsa-miR-32-5p hsa-miR-2682-3p hsa-miR-4465 hsa-miR-576-3p hsa-miR-532-5p hsa-miR-6781-3p hsa-miR-1297
